Organism: Homo sapiens
Source: Harmonizome dataset GAD Gene-Disease Associations
Set type: disease
Association: gene-disease associations curated from genetic association studies
Measurement: genetic association by data aggregation from genome-wide association and other genetic association studies

Genes (9):
COMT, GSTM1, CYP19A1, GSTP1, CYP1A1, CYP1B1, SHBG, CYP17A1, GSTT1

Set: sex hormones
disease cluster belonging to disease group metabolic (Genetic Association Database)
